GO term: regulation of delayed rectifier potassium channel activity
Species: Macaca mulatta
Database: Gene Ontology annotations
Description: Any process that modulates the frequency, rate or extent of delayed rectifier potassium channel activity.
Identifier: GO:1902259
Parent terms: is a regulation of transmembrane transporter activity
Aspect: biological process
Evidence codes: ISS sequence or structural similarity

Genes annotated directly (1):
- VAMP2 (vesicle associated membrane protein 2): involved in, ISS
